GO term: positive regulation of epithelium regeneration
Species: Rattus norvegicus
Database: Gene Ontology annotations
Description: Any process that activates or increases the frequency, rate or extent of epithelium regeneration.
Identifier: GO:1905043
Synonyms: positive regulation of regeneration of epithelium; up regulation of epithelium regeneration; up regulation of regeneration of epithelium; up-regulation of epithelium regeneration; up-regulation of regeneration of epithelium; upregulation of epithelium regeneration
Parent terms: is a positive regulation of developmental growth; is a regulation of epithelium regeneration
Regulates: positively regulates epithelium regeneration
Aspect: biological process
Evidence codes: IMP mutant phenotype

Genes annotated directly (1):
- Serpine1 (serpin family E member 1): involved in, IMP PMID:17071586
